Disease: Spinocerebellar ataxia type 43
Species: Homo sapiens
Database: Orphanet rare diseases and associated genes
Description: Spinocerebellar ataxia type 43 is a rare autosomal dominant cerebellar ataxia type I disorder characterized by late adult-onset of slowly progressive cerebellar ataxia, typically presenting with balance and gait disturbances, in association with axonal peripheral neuropathy resulting in reduced/absent deep tendon reflexes and sensory impairment. Lower limb pain and amyotrophy may be present, as well as various cerebellar signs, including dysarthria, nystagmus, hypometric saccades and tremor.
Identifier: ORPHA:497764
Parent terms: is a Autosomal dominant cerebellar ataxia type I

Associated genes (1):
- MME (membrane metalloendopeptidase): disease-causing germline mutation(s), PMID:27583304
